# regulation of transcription elongation by RNA polymerase II

Organism: Drosophila melanogaster
Source: Gene Ontology annotations
Aspect: biological process
Evidence codes: IEA electronic annotation; NAS non-traceable author statement

Any process that modulates the frequency, rate or extent of transcription elongation, the extension of an RNA molecule after transcription initiation and promoter clearance by the addition of ribonucleotides, catalyzed by RNA polymerase II.

Genes annotated directly (7):
- Cdk9 (Cyclin-dependent kinase 9): involved in, NAS PMID:28350987
- CG8569 (uncharacterized protein): involved in, IEA
- CycT (Cyclin T): involved in, NAS PMID:28350987
- Eaf (ELL-associated factor): involved in, NAS PMID:28350987
- ear (ENL/AF9-related): involved in, NAS PMID:28350987
- lilli (lilliputian): involved in, NAS PMID:28350987
- Su(Tpl) (Suppressor of Triplolethal): involved in, NAS PMID:28350987

Complexes and other annotated entities (1):
- Super elongation complex: involved in, NAS PMID:28350987

Further genes annotated to more specific terms (25):
- CycK (Cyclin K)
- ash2 (absent, small, or homeotic discs 2)
- trx (trithorax)
- bin3 (bicoid-interacting protein 3)
- CG6220 (uncharacterized protein)
- Dpy-30L1 (Dpy-30-like 1)
- Larp7 (La related protein 7)
- Cf2 (Chorion factor 2)
- Mef2 (Myocyte enhancer factor 2)
- Hexim (Hexamethylene bisacetamide inducible)
- snRNA:7SKa (small nuclear RNA 7SK a)
- NELF-B (NELF-B)
- Cdk12 (Cyclin-dependent kinase 12)
- Rbbp5 (Retinoblastoma binding protein 5)
- TfIIFalpha (Transcription factor IIFalpha)
- Hcf (Host cell factor)
- Hand (hand)
- Nelf-E (Negative elongation factor E)
- TH1 (TH1)
- wds (will die slowly)
- fs(1)h (female sterile (1) homeotic)
- hyx (hyrax)
- Nelf-A (Negative elongation factor A)
- Mnn1 (Menin 1)
- Sbf (SET domain binding factor)

Identifier: GO:0034243
Synonyms: regulation of RNA elongation from RNA polymerase II promoter; regulation of transcription elongation from RNA polymerase II promoter
Parent terms: is a regulation of DNA-templated transcription elongation
Regulates: regulates transcription elongation by RNA polymerase II
Child terms with annotated genes: positive regulation of transcription elongation by RNA polymerase II (20); negative regulation of transcription elongation by RNA polymerase II (8)
